# positive regulation of sodium ion transport (GO:0010765)

Organism: Rattus norvegicus
Source: miEAA, GO Annotations indirect mature

microRNAs (2):
- rno-miR-199a-5p
- rno-miR-30e-5p
